Organism: Homo sapiens
Source: GenCC gene-disease validity submissions

Genes (1):
- IBA57 (iron-sulfur cluster assembly factor IBA57): limited (autosomal recessive, Labcorp Genetics (formerly Invitae)) PMID:2569768 PMID:25609768; supportive (autosomal recessive, Orphanet) PMID:25609768

Disease: hereditary spastic paraplegia 74
Identifier: MONDO:0014644
